# Scrib-APC-beta-catenin complex

Organism: Macaca mulatta
Source: Gene Ontology annotations
Aspect: cellular component
Evidence codes: IEA electronic annotation

A protein complex that contains the Scribble protein (a cell polarity determinant), the tumor suppressor protein adenomatous polyposis coli (APC), and beta-catenin; may be involved in the control of cell proliferation.

Genes annotated directly (2):
- A0A1D5QGH4: part of, IEA
- CTNNB1 (catenin beta 1): part of, IEA

Identifier: GO:0034750
Parent terms: is a protein-containing complex; part of cytoplasm
